# PD181633

Organism: Homo sapiens
Source: Probes & Drugs

Targets (4):
- HTR1A (5-hydroxytryptamine receptor 1A): biochemical pActivity 7.4
- SLC6A2 (solute carrier family 6 member 2): biochemical pActivity 7.52; cellular pActivity 7.52
- SLC6A3 (solute carrier family 6 member 3): biochemical pActivity 6.43; cellular pActivity 6.56
- SLC6A4 (solute carrier family 6 member 4): biochemical pActivity 5.97; cellular pActivity 5.9
